GO term: heparan sulfate N-deacetylase activity
Species: Homo sapiens
Database: Gene Ontology annotations
Description: Catalysis of the reaction: H2O + [heparan sulfate]-N-acetyl-alpha-D-glucosamine = acetate + H+ + [heparan sulfate]-alpha-D-glucosamine.
Identifier: GO:0102140
Parent terms: is a deacetylase activity; is a carboxylic ester hydrolase activity
Aspect: molecular function
Evidence codes: IDA direct assay; IEA electronic annotation; ISS sequence or structural similarity

Genes annotated directly (4):
- NDST3 (N-deacetylase and N-sulfotransferase 3): enables, IDA PMID:9915799; IEA
- NDST2 (N-deacetylase and N-sulfotransferase 2): enables, IDA PMID:16343444; IEA
- NDST4 (N-deacetylase and N-sulfotransferase 4): enables, IEA
- NDST1 (N-deacetylase and N-sulfotransferase 1): enables, IDA PMID:35137078; ISS; IEA
